Relations of Homo sapiens N6AMT1 in MSigDB transcription factor motif sets, through Pathway Commons

N6AMT1 has its expression controlled by HNF4A; MEIS1; MSX1; POU3F2.